Disease: Skin nodule
Species: Homo sapiens
Database: DisGeNET, all sources
UMLS: C0037287
Class: Pathologic Function

Score 0.1 to 0.3 (8):
BCL2, BCL6, BRAF, COL7A1, HLA-DRB1, IGH, GLMN, KIF1B
